Organism: Homo sapiens
Source: Harmonizome dataset Reactome Pathways 2024
Set type: pathway
Association: protein-pathway associations from curated pathways
Measurement: association by literature curation

Genes (41):
APOBEC3G, PSMD3, PSMC5, SEM1, PSMA5, UBA52, PSMD14, ELOB, ELOC, PSMB3, PSMD7, PSMA7, PSMA1, PSMA3, PSMA2, PSMB2, PSMC1, PSMB6, PSMC3, PSMD8, UBB, PSMC4, PSMD12, ADRM1, PSMD13,
PSMD11, PSMB4, PSMD6, PSMA4, PSMC2, PSMA6, PSMC6, CUL5, PSMB5, PSMB1, RBX1, PSMD2, PSMD1, RPS27A, UBC, PSMB7

Gene set: Vif-mediated degradation of APOBEC3G
Link: https://reactome.org/PathwayBrowser/#/R-HSA-180585
